glycine decarboxylation via glycine cleavage system
Candida dubliniensis CD36, Gene Ontology annotations

The chemical reactions and pathways resulting in the breakdown of glycine by oxidative cleavage to carbon dioxide, ammonia, and a methylene group, mediated by enzymes of the glycine cleavage complex.

Identifier: GO:0019464
Parent terms: is a glycine catabolic process
Aspect: biological process
Evidence codes: IEA electronic annotation

Genes annotated directly (1):
- GCV3 (glycine decarboxylase subunit H): acts upstream of or within, IEA
